GO term: CMG complex
Species: Sus scrofa
Database: Gene Ontology annotations
Description: A protein complex that contains the GINS complex, Cdc45p, and the heterohexameric MCM complex, and that is involved in unwinding DNA during replication.
Identifier: GO:0071162
Synonyms: unwindosome
Parent terms: is a DNA replication preinitiation complex; part of nuclear chromosome
Aspect: cellular component
Evidence codes: IBA biological aspect of ancestor; IEA electronic annotation

Genes annotated directly (1):
- GINS1 (GINS complex subunit 1): part of, IBA; IEA

Genes annotated directly: part of, IEA (6):
GINS2, GINS4, MCM7, MCM5, CDC45, MCM3
